# QUISQUALIC ACID

Organism: Homo sapiens
Source: DSigDB
Evidence: PubChem bioassay activity

Targets (1):
- EHMT2 (euchromatic histone lysine methyltransferase 2): Potency 10.0 uM
